Transcription factor: CUP2 (Cup2p)
Organism: Saccharomyces cerevisiae
Source: TFLink, small- and large-scale evidence

Targets (649):
MKS1, CFT1, ALK2, EST1, SPT5, AIM32, GEP4, SOM1, GSY2, MRPL33, PEX22, MPM1, YOP1, DSN1, PRT1, FHN1, SRL1, MNN5, COA1, ARG4, FLC1, AMN1, MSS1, DXO1, ENO2,
RGI1, MSN2, MRPS17, RDL1, GCV1, MCM5, AGX1, NKP1, UTR2, RPL14B, BAR1, ATG20, SAP185, YPK3, POR1, ALK1, YET3, DLD3, ATG41, ATG33, SFH1, LOS1, CDC5, YRO2, ZDS1,
SVL3, RPL16A, WSC3, ARG8, AMD2, SEN54, NRP1, GLC3, DSE2, TAF7, RCN2, YPK2, IBD2, HSP30, SFA1, AIM33, CIT2, ATG14, AAC3, ECM13, FMC1, PLB2, HTA2, RAD51, MOT1,
VPS68, TIF1, NDI1, YHP1, SVF1, TPO2, DSF1, EMP46, FMO1, GIN4, PEX10, SOD1, TIM21, ATP5, HEL2, JIP4, TY1B-DR6, HPF1, DIP2, DMA2, ARG1, SDH4, IPP1, SVS1, TFA1,
EXO5, YPK1, TRM44, AIM2, MRPS8, BUD6, COQ9, DUS3, NOP14, SST2, NSA1, TY2B-DR1, TSL1, VHR2, CLN3, PMA2, FET4, SGO1, AIM20, RNA1, PHM6, HRK1, RHO5, NOG1, IRC24,
ACE2, TMA19, HTB2, FRT1, MIC19, IMG2, HOT13, IZH2, ATP15, AAD16, ETT1, SUR7, RFA3, HXT9, ORC2, MRP1, FCY22, SPO20, YIM1, SEC11, STP3, AGA2, PST1, HHF1, YBP2,
STL1, ATG39, TFB2, PTC5, PSD1, COX18, HXT13, TRX1, HHO1, FCY2, HXT17, SMC2, RPS1B, HXT7, CYC1, NOP1, MRPL4, CWP2, PKH2, PIR5, TY4A-J, LGE1, TOS4, MOT3, CTT1,
NHP6A, TOM7, MYO2, WSC2, TIM50, ACO1, APQ12, PIN4, INO4, TIR3, RRT14, ICT1, GDS1, RMR1, MCD4, AIM19, NPC2, GSY1, YCH1, HXT15, NRG1, GRX2, PUT4, SSA1, RRT8,
EGT2, FAR7, UTP15, RRT6, UFE1, MRPL31, TIS11, RSC58, GAL11, SEC12, COX17, HSL1, PDC5, DSE1, PKR1, TOS2, TPS2, CMC2, HAS1, CDC19, WSC4, MLF3, SWI5, ATP18, TOP1,
SRP1, RGI2, KIN1, VPS17, YDJ1, RTC2, HIR2, PDC6, KIN2, YAT2, SES1, NBP2, FMP48, REC114, RPI1, CRG1, SUR1, SDH2, SWA2, SPH1, MRPS12, KRE33, YCF1, NOP12, SNQ2,
TGL2, PAC1, MRPL20, GPI19, ETP1, NGL2, GYP6, BUD8, ORM2, FOL1, STP4, PAU7, ANR2, UIP3, ECM1, SCO1, GZF3, PRM5, CHA1, MRH1, TRM2, SDC1, PCL2, CLB6, HYR1,
SMX2, FCP1, SEC1, SYM1, CSI2, CCW12, CLA4, PST2, ARG3, KNH1, SEC2, MSH2, COX8, COX11, RAD2, HSC82, EDC3, EXO1, REV1, RPS23B, STB1, MST1, RPS10B, TPI1, PAM17,
APE3, BUD4, RAD7, DDR2, MRPS16, ZIP2, SNA2, CUP1-1, ECM5, TDH3, RSM27, HXT3, REH1, ARG7, GEP3, NUD1, NDJ1, SMC6, MAG2, RRP5, NET1, HXT1, PDR18, SCT1, RPS6A,
RSM19, UTP14, NCL1, MSA1, GPX2, HPT1, MRPL37, CUP1-2, PCL9, UGA2, GRX8, TFS1, GPP1, LDS2, YTM1, HXK1, PEP5, MCH4, HSP12, GYP7, SSE2, RAD23, FYV5, IRC8, IDP3,
UME6, GRX5, HSP104, MRPL39, VPS55, GPH1, YRF1-6, AIM17, GAL1, ERG3, MGR2, DIA1, PHO5, MST28, MCK1, FPR1, SOL4, CDC21, SFB2, GLY1, THI2, ACH1, MSC1, ATS1, DTR1,
BDF1, PHO3, ZPR1, DBF2, CDS1, IPK1, GDE1, MIA40, HXT6, HST2, HAL9, OM14, QCR10, AIM34, EAR1, ASH1, GAD1, RPL43A, RAD27, SRS2, HXT10, CRS5, KRE29, YGP1, BIK1,
GCD11, PGK1, SNU66, ATF1, RNP1, SPP2, YPC1, FSH1, COX5A, NIP100, GAT2, PUB1, WHI2, ECM19, VTC1, NMA111, HO, RPA43, MTH1, YCK1, ADH1, OAC1, GPX1, TIP1, TPO4,
RNT1, GLK1, ATP19, ERG8, HTA1, CDC60, MCP1, CUP2, PSY2, RPL11A, TOM6, TIM8, MDJ1, GIC2, NCE102, TRX2, SET1, SIT1, PDR16, SNA3, RPS28B, NDD1, NIS1, DML1, YRF1-3,
YDC1, TAH11, RED1, TIR1, RPL9A, RBD2, KAR2, MSB2, PAP2, CLN2, GCV2, LTV1, DPS1, COX7, ECM23, ICY1, FAA3, TCD2, CNA1, QDR2, BUD9, SCW11, ACP1, ORC6, TDH1,
ASF1, PSA1, CHS2, RSM10, GNT1, YHB1, NAT1, SPL2, MSR1, EMP70, SPC98, CMC1, RAD6, MRPL50, MRPL15, SIM1, MIC12, PMA1, ERG28, GAL2, CIT1, CSR1, SKP2, UTP18, SEC8,
MTC1, TMA10, MSC6, RIM21, HAP4, SWI1, ISF1, UIP5, KEX2, DSE4, ADY2, MEX67, RPL14A, CLN1, GLG2, MUB1, NOC2, FLC2, FKH2, GAS3, SPT21, SKY1, BCD1, PMP2, MUP1,
BGL2, SEC3, BAT2, DIP5, CLB2, RPP1B, PIG2, AHP1, HSP31, PDH1, ALG14, KEL2, SPI1, SQT1, PBS2, YPT53, AFT1, MRS6, SPO16, RTP1, EFR3, MEP1, PCL1, AIM44, SDS23,
SUN4, VIK1, ENO1, MMF1, EXG1, AAH1, MET4, HMF1, RFC1, VAC17, DCP2, GPI17, IPI3, BFR1, HXT11, GYL1, MRK1, GMC1, IZH4, RTC6, TOS6, PMP3, MRPL27, USV1, COS3,
MDH1, SFG1, PBI2, NRM1, BNA1, FRK1, YRF1-7, ARP9, CWP1, MEF2, SPO77, STF2, NIP1, TMT1, HXT4, BLM10, YRF1-4, JEN1, TPA1, UTP9, CRP1, PFY1, HMS1, FAR1, PRY1,
COX19, KTR2, HOR7, INO1, ADH2, AMS1, GND2, HXT2, PET127, HRP1, CTS1, PHO84, QCR9, HST1, SYH1, PDC1, IME1, CAD1, MAK5, TIP20, MDM20, RIB2, BAP2, MRPL44, ATG5,
IRC15, VMA11, IES4, RPS29B, ORC5, PGM2, MMR1, USB1, CFT2, RTC3, TIM44, DBP6, POM33, GOR1, HXT14, GIS3, SUT2, QCR8, IGD1, TEC1, VAC14, FBA1, FET3, MCD1
